Sirt3 (sirtuin 3)
Mus musculus, RegNetwork

Targets (4):
- Ndufa9 (NADH:ubiquinone oxidoreductase subunit A9)
- Ucp1 (uncoupling protein 1 (mitochondrial, proton carrier))
- Acss1 (acyl-CoA synthetase short-chain family member 1)
- Xrcc6 (X-ray repair cross complementing 6)
